# L-glutamine catabolic process

Organism: Caenorhabditis elegans
Source: Gene Ontology annotations
Aspect: biological process
Evidence codes: IBA biological aspect of ancestor

The chemical reactions and pathways resulting in the breakdown of L-glutamine.

Genes annotated directly (3):
- glna-3 (Putative glutaminase 3): involved in, IBA
- glna-2 (Putative glutaminase 2;glutaminase): involved in, IBA
- glna-1 (glutaminase): involved in, IBA

Identifier: GO:0006543
Synonyms: glutamine breakdown; glutamine catabolism; glutamine degradation
Parent terms: is a L-glutamine metabolic process; is a amino acid catabolic process; is a proteinogenic amino acid catabolic process
